# negative regulation of establishment of T cell polarity

Organism: Mus musculus
Source: Gene Ontology annotations
Aspect: biological process
Evidence codes: ISO sequence orthology; ISS sequence or structural similarity

Any process that stops, prevents or reduces the frequency, rate or extent of establishment of T cell polarity.

Genes annotated directly (1):
- Ripor2 (RHO family interacting cell polarization regulator 2): involved in, ISS; ISO

Identifier: GO:1903904
Synonyms: down regulation of establishment of T cell polarity; down regulation of establishment of T lymphocyte polarity; down regulation of establishment of T-cell polarity; down regulation of establishment of T-lymphocyte polarity; down regulation of T cell polarization; down regulation of T lymphocyte polarization
Parent terms: is a negative regulation of T cell activation; is a regulation of establishment of T cell polarity
Regulates: negatively regulates establishment of T cell polarity
